GO term: histone pre-mRNA DCP binding
Species: Caenorhabditis elegans
Database: Gene Ontology annotations
Description: Binding to the downstream cleavage product (DCP) generated by histone pre-mRNA 3'-end processing.
Identifier: GO:0071208
Parent terms: is a RNA binding
Aspect: molecular function
Evidence codes: IBA biological aspect of ancestor

Genes annotated directly (1):
- K07A1.15 (Sm domain-containing protein): enables, IBA
